# Hepatoblastoma

Organism: Homo sapiens
Source: Harmonizome dataset DISEASES Text-mining Gene-Disease Association Evidence Scores 2025
Set type: disease
Association: gene-disease associations from automated text-mining of biomedical literature
Measurement: association by text-mining

Genes (667):
AFP, CTNNB1, GPC3, IGF2, SELENOI, TP53, MYC, CDKN1C, AXIN1, DYNC1I2, AKT1, KRT19, PLAG1, METTL3, HNF4A, CCND1, MTOR, EPCAM, GLUL, AXIN2, PIK3CA, SMARCB1, MYCN, PIK3CG, PIK3CD,
PIK3CB, DLK1, ALB, BCL2, LIN28B, CASP3, YTHDF1, YAP1, CDH1, METTL14, GAPDH, SALL4, TGFB1, PTEN, WTAP, ACTB, KRT7, TERT, PROM1, YTHDF2, EWSR1, EGFR, ALKBH5, YTHDC1, STAT3,
DKK1, GSK3B, CD44, TACR1, TUG1, CAPRIN2, BIRC5, MET, HGF, POU5F1, BAX, HIF1A, KRAS, NFE2L2, EGF, APC, IGF1R, FTO, WT1, HMGA2, CD34, SNAI1, CDKN1A, ANXA5, IGF2BP1,
IL6, EZH2, JUN, GPR180, NANOG, VIRMA, CDKN2A, SOX2, LRP5, SLC67A1, MDM2, ZC3H13, YTHDC2, ARID1A, CYCS, CDK1, CYP2E1, GPC1, RBM15, NKD1, GPT, TNF, PXDNL, PXDN, BCL2L1,
HRAS, OCIAD2, PARP6, HNF1A, PCNA, INS, THY1, SLC10A1, NRAS, SERPINA1, MUTYH, DNMT1, RASSF1, FOXM1, PSMD10, SOCS2, LIN28A, MAPK3, H3-3B, PIM3, DKK4, BRAF, NR1H4, CD274, CYP3A4,
KIT, LGR5, CCNB1, CEACAM5, SHH, H3-4, H3C12, H3-5, H3C13, IGF2BP2, ENO2, CDK4, PAX3, BTRC, SMAD4, SRC, WNT3A, LEF1, FOXO1, CCK, DICER1, ERBB2, KCNQ1, KEAP1, NF1,
PPIG, CASP8, FAH, ABCB11, ZEB1, KRT8, YTHDF3, CD99, MT1G, IGF2R, SFRP1, ESR1, CDK2, CD8A, CDH2, TCHP, CASP9, BEX1, HNRNPC, C3, FN1, PAX7, MDM4, GLI1, DVL1,
PARP1, E2F1, CTXND1, STK11, IGF1, CYP2B6, LATS1, PEG10, NFKB1, CLIC4, DNAJB1, AURKA, MYOG, NAP1L1, SERPINB3, FGFR4, NOTCH2, PLK1, BRCA1, ABCB1, CD99L2, NOTCH1, CCNA2, KDR, PIK3C3,
FGF9, CEBPA, METTL16, RPS6KB1, BRCA2, PTCH1, MMP2, CYP1A2, SNAI2, HDAC1, AFAP1, FGF8, IL1B, LAMTOR5, CCNL2, FGF10, PLAGL1, FGF7, MMP9, NCAM1, SYP, FGF18, FGF4, AMER1, BCL2L11,
RNF167, FOXA2, SIRT1, ABCB4, GPC6, FGF20, FGF3, ELAVL1, SMARCA4, ALKBH1, SOX9, FGF17, LRP6, CSNK1A1, TET1, FGF16, HHIP, FGF6, RBMY1A1, SDHC, FGF22, SLC2A1, NAP1L5, SOCS1, ABCG2,
IGF2BP3, CTCF, FGF2, KRT18, NQO1, FOXA3, FGF5, PPARA, DNMT3B, WNT1, DKK3, PMS2, IFNG, DKK2, ATM, WDR20, DIO3, SAV1, MAP2K1, OR5I1, EPAS1, FBXW7, TCF4, ARID2, PKM,
MT1E, EIF2AK3, JAG1, TGM1, CXCR4, EP300, NKAIN4, ANPEP, NR1I2, HNRNPA2B1, DGCR8, MEST, TBX3, CD4, KLF4, MCL1, CDK6, GPC4, PDCD4, FOS, PTPN11, UHRF1, NAP1L2, SP5, CHGA,
DNMT3A, SREBF1, IL2, XIAP, GNAS, ZCCHC4, HDAC9, GPC2, SMAD2, APOA1, CCNA1, MMUT, MSH2, DPEP1, CXCL8, TWIST1, ABCC2, TET3, SEC62, PLAGL2, ONECUT1, AGO2, WIF1, GATA4, MLH1,
UROD, MAPK8, SPOP, TEAD2, FBXW11, ALK, FGF19, PTPRC, RTL1, FZD7, OIP5, CELF1, ASGR1, ELANE, MME, SLC38A1, LECT2, BECN1, TNFRSF10B, CDH17, HMOX1, IGFBP3, CDKN1B, TGFA, CDC25A,
GSTP1, PECAM1, METTL1, GLI2, HDGF, EIF4EBP1, SLC22A1, CHEK1, ARID1B, PIM1, MSH6, BEX2, INO80D, OSM, JAK2, METTL5, CITED1, ABL1, CD24, BAAT, UGT1A6, WNT5A, OR10S1, TEAD4, CYP1A1,
PTK2, PTGS2, IHH, TSC2, CYP3A7, FGFR1, FBXO5, NF2, TRPC4AP, NAP1L4, CD68, ABCC3, YY1, PPARG, NTHL1, MMP7, MYOD1, RBM15B, ARG1, MT1H, EHMT2, HMGCS1, WNT3, DEPTOR, BRD4,
BMI1, FASLG, TOP2A, UGT1A4, ZDHHC11B, SDHB, TEAD1, COMMD3-BMI1, NOTUM, SP1, UGT1A1, MAT1A, KDM1A, RUNX1, SMAD3, LATS2, MLXIPL, HSPA5, NTRK1, ABCC1, IFNA1, CCN2, DAPL1, SKP2, VGLL4,
ZEB2, TCF7, BMPR1A, UGT1A8, RNF43, FOXA1, RNF169, EGR1, HNF1B, IDH1, ERMN, NR0B2, SREBF2, GLS, STAT1, KRT20, F2, DROSHA, FLT1, SPRED2, TET2, RHOA, CREB1, NR1I3, ATRX,
FLT3, RB1, FHL2, UGT1A10, TCF7L2, PDGFRB, FASN, WDR4, POLD1, APOB, GALNT5, CYP2C9, UGT1A7, DIS3L2, FZD9, AURKB, CHEK2, FOXO3, TTC36, FZD2, HDAC2, HDAC3, RAF1, TAC1, CTLA4,
CLEC10A, IL10, CSF2, NAP1L3, IGFBP1, HSP90AB1, SSX2, TGFBR2, PEG3, FGFR2, AR, CDKN3, GPC5, CCNE1, GSTA1, PDCD1, CD81, CRLF1, ZMYM1, SKP1, CXCL12, WNT2, FOXG1, JAK1, STK3,
CBLL1, APAF1, HSP90AA1, CYP7A1, KMT2A, GATA3, CUL3, CHCHD7, ITGA6, RSPO1, GLS2, AFF4, FGFR3, GNMT, EIF4E, GPX4, SERPINA7, TFRC, RET, HK2, SOX4, SLC2A3, TBP, PIM2, TACR2,
SND1, CREBBP, CCL2, ATG5, RBMX, SLC1A5, RUNDC1, HSPA4, TLR4, SMAD7, NFE2, AHR, SERPINB4, ETS1, PALB2, ASCL2, DNAH8, C9orf152, ROCK1, SPP1, PPARGC1A, GREB1, HMGCR, TRIB2, IGFBP2,
FGF13, LDHA, CLDN1, KMT2D, E2F3, ZCCHC2, GPX7, ALDH1A1, SMO, MAPK1, MLXIP, FADD, SCARB1, GATA1, NOTCH3, KREMEN1, DUSP9, FZD4, NOG, CISH, IL1A, TCEA1, INSR, GRB10, RPS20,
WWTR1, ALKBH3, KMT2C, OPTN, KDM3B, NCOA1, ATF3, RPS6KA3, GPT2, GAPT, CUL1, MEN1, HIC1, KLHL22, RAD51, SUFU, TAT, CDX2, MST1R, CCN1, CCND2, RALY, GCG, NDN, SLC31A1,
CSF3, KAT2B, PRKACA, GATA6, FBXW8, LIFR, GPX3, POLE, ACLY, COL1A1, WEE1, PDGFRA, GPX8, FLT4, RBX1, MYB, MRPL23, BANF1, GPX2, CDKN2B, BUB1, ODAM, PRKACB, GOT2, TMC6,
HPRT1, CDC20, MYBL2, THPO, DHRS2, CPT1A, SOCS3, PMAIP1, VIM, RHD, EIF3H, ZNRF3, NCOA2, NT5DC2, USF1, CCNG1, NFKBIA, CDK9, AKR1C1, MOB3B, DNTT, SRY, DUSP12, GPX6, GPX5,
ERVW-1, SLC7A11, NES, AXL, TNKS2, HDGFL1, DHCR24, SLC7A1, CDC42, NKAP, SLCO1B3, PLK2, BTG2, CYP2C19, TNFRSF19, ESM1, PHOX2B
